RNA polymerase II preinitiation complex assembly
Canis lupus familiaris, Gene Ontology annotations

The formation of a large multiprotein-DNA complex that self-assembles on gene promoter through the sequential recruitment of the general initiation factors that compose the preinitiation complex (PIC) (which may include TFIIA, TFIIB, TFIID, TFIIE, TFIIF, and TFIIH complexes). The PIC engages RNA polymerase II on its DNA template strand and sparks polymerization of the first few RNA nucleotides of the nascent transcript, of which 8 are base-paired with the DNA template within a DNA bubble. PIC assembly may result in a pause step, which marks the end of the PIC assembly and may be followed by promoter clearance (exact synonym: promoter escape). For RNA polymerase II PIC assembly is preceded by the formation of a nucleosome-free region that allows the transcription machinery to access the promoter DNA.

Identifier: GO:0051123
Synonyms: RNA polymerase II transcription PIC biosynthesis; RNA polymerase II transcription PIC formation; RNA polymerase II transcriptional preinitiation complex assembly; RNA polymerase II transcriptional preinitiation complex formation
Parent terms: is a transcription preinitiation complex assembly; part of transcription initiation at RNA polymerase II promoter
Aspect: biological process
Evidence codes: IBA biological aspect of ancestor; IEA electronic annotation

Genes annotated directly (2):
- A0A8I3PF49: involved in, IBA
- TAF11 (TATA-box binding protein associated factor 11): involved in, IEA; IBA

Genes annotated directly: involved in, IEA (11):
ESR1, GTF2E1, GTF2E2, TAF10, TAF2, TAF3, TAF4, TAF5, TAF7L, TAF8, TBP

Genes annotated directly: involved in, IBA; IEA (11):
A0A8I3RZF2, TAF6, GTF2B, TAF6L, TAF1, TAF12, TAF9, TAF7, A0A8I3N4M9, A0A8I3NBW8, DR1
